Organism: Schizosaccharomyces pombe
Source: PomBase single-locus phenotype annotations

Genes whose perturbation gives this phenotype (6):
- bub1 (protein kinase Bub1): bub1delta (deletion, Other) PMID:26804021
- cds1 (replication checkpoint kinase cds1): cds1delta (deletion, Other) PMID:17304213
- poz1 (protein Poz1): poz1delta (deletion, quantitative PCR) PMID:31289327
- rap1 (telomere-binding protein Rap1): rap1delta (deletion, quantitative PCR) PMID:31289327
- rif1 (telomere length regulator Rif1): rif1delta (deletion, Chromatin immunoprecipitation experiment) PMID:22279046; rif1delta (deletion, quantitative PCR) PMID:31289327
- taz1 (telomere length regulator): taz1delta (deletion, quantitative PCR) PMID:31289327

Phenotype: premature mitotic DNA replication initiation from late origin
A cellular process phenotype observed in the vegetative growth phase of the life cycle in which the initiation of nuclear DNA replication begins earlier than normal at origins that normally fire late.
Identifier: FYPO:0006272
Synonyms: advanced mitotic DNA replication initiation from late origin; premature DNA replication initiation from late origin during mitotic cell cycle; premature DNA replication initiation from late origin during vegetative growth; premature mitotic DNA replication initiation at late origin; premature mitotic DNA replication initiation from late replication origin
Parent terms: is a premature mitotic DNA replication initiation
